GO term: peptide-N4-(N-acetyl-beta-glucosaminyl)asparagine amidase activity
Species: Caenorhabditis elegans
Database: Gene Ontology annotations
Description: Catalysis of the reaction: 4-N-(N-acetyl-D-glucosaminyl)-protein + H2O = N-acetyl-beta-D-glucosaminylamine + peptide L-aspartate. This reaction is the hydrolysis of an N4-(acetyl-beta-D-glucosaminyl)asparagine residue in which the N-acetyl-D-glucosamine residue may be further glycosylated, to yield a (substituted) N-acetyl-beta-D-glucosaminylamine and the peptide containing an aspartic residue.
Identifier: GO:0000224
Synonyms: PNGase
Parent terms: is a hydrolase activity, acting on carbon-nitrogen (but not peptide) bonds, in linear amides
Aspect: molecular function
Evidence codes: IBA biological aspect of ancestor; IDA direct assay; IEA electronic annotation

Genes annotated directly (1):
- png-1 (Peptide-N(4)-(N-acetyl-beta-glucosaminyl)asparagine amidase): enables, IDA PMID:17509531; IDA PMID:17522090; IEA; IBA
